Relations of Homo sapiens PFN2 in MSigDB transcription factor motif sets, through Pathway Commons

PFN2 has its expression controlled by CEBPA; CEBPB; CUX1; FOXN1; HLF; LEF1; MAFG; MYB; NFE2L2; ONECUT1; SMAD4; SOX9; YY1.